GO0031265 cd95 death inducing signaling complex
Homo sapiens, miEAA, miRWalk GO mature

microRNAs (17):
hsa-let-7a-5p, hsa-miR-1-3p, hsa-miR-106a-5p, hsa-miR-146a-5p, hsa-miR-155-5p, hsa-miR-15b-5p, hsa-miR-193b-3p, hsa-miR-19b-1-5p, hsa-miR-21-5p, hsa-miR-24-3p, hsa-miR-26b-5p, hsa-miR-27a-3p, hsa-miR-484, hsa-miR-504-5p, hsa-miR-7-5p, hsa-miR-92a-3p, hsa-miR-98-5p
